Organism: Danio rerio
Source: FishEnrichr library GO Biological Process 2018
Set type: genes annotated to a Gene Ontology biological process

Genes (12):
ccne1, ccne2, mei4, mlh1, msh4, msh5, pttg1, rnf212, rnf212b, si:ch211-161h7, terb1, terb2

Set: homologous chromosome segregation (GO:0045143)
